TG(20:2n6/20:0/20:2n6)
Homo sapiens, Harmonizome dataset HMDB Metabolites of Enzymes

Link: http://www.hmdb.ca/metabolites/HMDB53316
Set type: metabolite
Association: protein-metabolite associations by manual literature curation
Measurement: association by literature curation

Genes (34):
- APOA1 (apolipoprotein A1)
- APOA4 (apolipoprotein A4)
- APOA5 (apolipoprotein A5)
- APOB (apolipoprotein B)
- APOC3 (apolipoprotein C3)
- APOE (apolipoprotein E)
- CD36 (CD36 molecule (CD36 blood group))
- CEL (carboxyl ester lipase)
- CES1 (carboxylesterase 1)
- CETP (cholesteryl ester transfer protein)
- CPT1A (carnitine palmitoyltransferase 1A)
- CPT1B (carnitine palmitoyltransferase 1B)
- CPT2 (carnitine palmitoyltransferase 2)
- DGAT1 (diacylglycerol O-acyltransferase 1)
- DGAT2 (diacylglycerol O-acyltransferase 2)
- LIPA (lipase A, lysosomal acid type)
- LIPC (lipase C, hepatic type)
- LIPE (lipase E, hormone sensitive type)
- LIPF (lipase F, gastric type)
- LIPG (lipase G, endothelial type)
- LPL (lipoprotein lipase)
- MGLL (monoglyceride lipase)
- MOGAT1 (monoacylglycerol O-acyltransferase 1)
- MOGAT2 (monoacylglycerol O-acyltransferase 2)
- MOGAT3 (monoacylglycerol O-acyltransferase 3)
- MTTP (microsomal triglyceride transfer protein)
- P4HB (prolyl 4-hydroxylase subunit beta)
- PLB1 (phospholipase B1)
- PNLIP (pancreatic lipase)
- PNLIPRP1 (pancreatic lipase related protein 1)
- PNLIPRP2 (pancreatic lipase related protein 2 (gene/pseudogene))
- PNPLA3 (patatin like domain 3, 1-acylglycerol-3-phosphate O-acyltransferase)
- PNPLA4 (patatin like domain 4, phospholipase and triacylglycerol lipase)
- SLC27A1 (solute carrier family 27 member 1)
